Organism: Homo sapiens
Source: miEAA, NPInter mature

microRNAs (159):
hsa-miR-31-3p, hsa-miR-219a-1-3p, hsa-miR-1264, hsa-miR-449b-3p, hsa-miR-519e-3p, hsa-miR-421, hsa-miR-519c-3p, hsa-miR-194-3p, hsa-miR-1255a, hsa-miR-1248, hsa-miR-623, hsa-miR-526a-5p, hsa-miR-3065-3p, hsa-miR-1323, hsa-miR-30d-3p, hsa-miR-137-3p, hsa-miR-18b-3p, hsa-miR-103a-2-5p, hsa-miR-4312, hsa-miR-619-3p, hsa-miR-519b-3p, hsa-miR-3165, hsa-miR-3153, hsa-miR-497-3p, hsa-miR-4295,
hsa-miR-523-3p, hsa-miR-381-3p, hsa-miR-3120-3p, hsa-miR-1253, hsa-miR-374c-5p, hsa-miR-601, hsa-miR-517-5p, hsa-miR-200b-5p, hsa-miR-1228-3p, hsa-miR-543, hsa-miR-205-3p, hsa-miR-600, hsa-miR-370-3p, hsa-miR-93-3p, hsa-miR-545-3p, hsa-miR-195-3p, hsa-miR-3119, hsa-miR-3173-3p, hsa-miR-30a-3p, hsa-miR-365b-3p, hsa-miR-579-3p, hsa-miR-216b-5p, hsa-miR-1321, hsa-miR-150-3p, hsa-miR-520c-3p,
hsa-miR-369-3p, hsa-miR-200a-3p, hsa-miR-892c-3p, hsa-miR-548t-5p, hsa-miR-548k, hsa-miR-301a-3p, hsa-miR-640, hsa-miR-30e-3p, hsa-miR-877-3p, hsa-miR-4315, hsa-miR-183-3p, hsa-miR-515-3p, hsa-miR-1278, hsa-miR-409-3p, hsa-miR-1262, hsa-miR-574-3p, hsa-miR-21-3p, hsa-miR-4284, hsa-miR-219a-2-3p, hsa-miR-9-3p, hsa-miR-141-3p, hsa-miR-1276, hsa-miR-338-3p, hsa-miR-4261, hsa-miR-892a,
hsa-miR-509-3p, hsa-miR-629-3p, hsa-miR-576-3p, hsa-miR-3666, hsa-miR-329-3p, hsa-miR-3143, hsa-miR-620, hsa-miR-624-3p, hsa-miR-3146, hsa-miR-30c-1-3p, hsa-miR-4272, hsa-miR-302c-3p, hsa-miR-302f, hsa-miR-452-3p, hsa-miR-154-3p, hsa-miR-944, hsa-miR-1305, hsa-miR-365a-3p, hsa-miR-19a-3p, hsa-miR-4326, hsa-miR-1911-3p, hsa-miR-802, hsa-miR-563, hsa-miR-18a-3p, hsa-miR-34c-3p,
hsa-miR-1208, hsa-miR-924, hsa-miR-193a-3p, hsa-miR-1178-3p, hsa-miR-4676-3p, hsa-miR-130b-3p, hsa-miR-454-3p, hsa-miR-548b-3p, hsa-miR-518f-3p, hsa-miR-603, hsa-miR-3182, hsa-miR-95-3p, hsa-miR-655-3p, hsa-miR-130a-3p, hsa-miR-30b-3p, hsa-miR-602, hsa-miR-876-3p, hsa-miR-582-3p, hsa-miR-518d-3p, hsa-miR-362-3p, hsa-miR-4321, hsa-miR-616-3p, hsa-miR-3121-3p, hsa-miR-3162-5p, hsa-miR-429,
hsa-miR-19b-1-5p, hsa-miR-301b-3p, hsa-miR-1185-5p, hsa-miR-532-3p, hsa-miR-155-3p, hsa-miR-3163, hsa-miR-571, hsa-miR-4320, hsa-miR-1255b-5p, hsa-miR-607, hsa-miR-2116-3p, hsa-miR-4297, hsa-miR-1303, hsa-miR-300, hsa-miR-32-3p, hsa-miR-889-3p, hsa-miR-518e-3p, hsa-miR-519a-3p, hsa-miR-933, hsa-miR-4303, hsa-miR-4282, hsa-miR-373-3p, hsa-miR-558, hsa-miR-335-3p, hsa-miR-548n,
hsa-miR-1972, hsa-miR-660-5p, hsa-miR-380-3p, hsa-miR-4735-3p, hsa-miR-298, hsa-miR-875-3p, hsa-miR-200c-3p, hsa-miR-4287, hsa-miR-522-3p

microRNA set: PRKACB
